GO term: smooth endoplasmic reticulum membrane
Species: Mus musculus
Database: Gene Ontology annotations
Description: The lipid bilayer surrounding the smooth endoplasmic reticulum.
Identifier: GO:0030868
Synonyms: SER membrane; smooth ER membrane
Parent terms: is a endoplasmic reticulum membrane; is a bounding membrane of organelle; part of smooth endoplasmic reticulum
Aspect: cellular component
Evidence codes: EXP inferred from experiment; IBA biological aspect of ancestor; IDA direct assay; IEA electronic annotation; ISO sequence orthology; ISS sequence or structural similarity

Genes annotated directly (8):
- Aldob (aldolase B, fructose-bisphosphate): located in, ISO
- Aqp8 (aquaporin 8): located in, EXP PMID:14512882; IEA
- Ftcd (formiminotransferase cyclodeaminase): located in, IEA; ISO
- Itpr1 (inositol 1,4,5-trisphosphate receptor 1): is active in, ISO
- Napepld (N-acyl phosphatidylethanolamine phospholipase D): is active in, IDA (part of hippocampal mossy fiber to CA3 synapse; part of presynapse) PMID:18234884; IDA (part of presynapse) PMID:18234884
- Stx17 (syntaxin 17): located in, ISO; ISS; IEA
- Svip (small VCP/p97-interacting protein): located in, ISS; IEA; ISO
- Ttyh1 (tweety family member 1): is active in, IBA | located in, IDA (part of cerebellum) PMID:20568244
